Organism: Homo sapiens
Source: ChEA3 tissue library, urinary
Content: genes co-expressed with the factor in samples of this tissue

Co-expressed genes (300):
ZNF45, ZNF227, RFX6, ZNF711, SACS, SCML1, ZNF221, TASOR2, FANCB, FANCM, BRIP1, ZDBF2, IRS4, EDRF1, FIGNL1, ZNF155, COCH, PDCD11, RIF1, RLIM, CENPF, AC005307.3, KLHL15, NUP155, RBM15,
POLA1, KIF20B, BRCA2, SASS6, NOC3L, CCNT1, FBXL21P, FANCI, ZFP30, RFC3, TRIM9, LRCH2, YTHDC2, BLM, NCR3LG1, ZSCAN12, TMPO, RP11-564D11.3, SRSF1, GREB1L, MDN1, NOL4, ATAD2, RP6-24A23.6, KNTC1,
SLF1, TICRR, AARS2, ASCC3, PRKDC, TRMT11, FAXC, ZNF607, ANAPC1, PGM3, EME1, FAM184A, SMC1A, EYA4, CHD1, ASPM, MAP3K7, UBA2, KIF23, PAX3, LINC02693, NUP133, NUP58, POLE, RNGTT,
LONRF2, CCSAP, ZNF529, SYCP2L, GPR151, VWDE, PM20D2, LSM11, CHRFAM7A, PRPF39, SLFN11, AC243790.1, ZUP1, KNL1, WDR36, HEATR1, MED12L, ZNF887P, PARPBP, USP32P2, RTTN, CHML, ESPL1, ADGRV1, TOP3A,
ZNF594, FANCD2, EXOC8, TCERG1, SKIC3, TEX15, GPR63, ABCB10, ZNF226, POLQ, DEPDC1, RANBP2, ZNF146, CEP295, TXNDC16, CCDC138, SPRTN, GTF3C1, CHD8, ZNF420, ARHGAP20, EXO1, RAD18, DDX12P, SRSF2,
SLC6A15, GTF3C3, ZNF30, ZNF569, TOPBP1, TSR1, BTAF1, MKI67, SENP3-EIF4A1, TTK, KPNB1, ZNF8-ERVK3-1, TOP2A, ZBTB33, DGKE, NR2C1, EPHA7, XPO5, MPHOSPH9, FAT3, SGTB, CDC27, MSH6, NEMP1, ZNF678,
DNA2, PCDH7, ZNF449, KIF11, DPY19L3, SLC35F1, RP11-673D15.9, GPR135, LBR, IARS1, PHIP, USP37, PRC1, ZGRF1, TMEM170B, NIN, DCP2, DHX9, MED23, ZNF507, BCLAF1, IGF2BP1, G2E3, RABEP1, ZFHX4,
ZBTB24, KRR1, ALG10B, TTF2, SMG8, NKX2-4, RP11-746P2.3, TNPO1, NPTX1, CCDC18, ERCC3, PRKD3, HEATR6, CEP57L1, MMS22L, SOCS4, ADAMTS20, ZNF543, CENPE, NOL11, NVL, BAG2, UBE3D, KIAA1586, HELLS,
NCAPG, ZKSCAN8P1, GPR180, NPPC, SCML2, FOXG1, RP11-22B23.1, NAA25, SLC30A10, EPHA5, ZNF180, PAX6, SUV39H2, EXOSC10, GOLGA8T, NCAPD3, SPEN, HSF2, ZNF530, CDK1, XPO4, APC, CEP170, CCDC28A-AS1, ZNF461,
RP11-313C15.2, CREBZF, DDX20, XXBAC-B562F10.11, GOPC, ALDH18A1, CCP110, MYBBP1A, DDX3X, UTP20, MCMBP, USP9X, PANK3, EBF3, KIF14, LARS1, XPO1, ZYG11A, USP45, DCLRE1A, CEP83, GOLGA8K, C5orf34, HMGXB3, KBTBD6,
PRDM6, MRPS30, PHKA1, HBS1L, ZNF234, KDM5C, PCGF6, DIAPH3, ERI2, WDR62, EFL1P1, TPR, TOP3B, FANCA, ZNF749, SLC35G1, INTS7, MCOLN3, DDX55, ELP1, MTMR7, POLR3A, BUB3, CDCA7, RFC5,
DUTP2, CCDC15, PNMA2, GEN1, ELOVL4, MACF1, POLE2, ATP11C, CLTCL1, DOP1A, GATA6, RBBP7, NUP205, XPO6, NUP62CL, SMC4, CAD, NCBP1, SDHAP3, FIRRM, LIN9, STIL, SRSF10, ZMYM1, BEND4

Transcription factor: TBX18 (T-box transcription factor 18)
